# autosomal dominant intellectual developmental disorder 76

Organism: Rattus norvegicus
Source: Rat Genome Database disease ontology annotations
Evidence codes: ISO sequence orthology

An autosomal dominant intellectual developmental disorder that is characterized by developmental delay, mildly to severely impaired intellectual development with speech and language deficits, and autism and that has material basis in heterozygous mutation in the MARK2 gene on chromosome 11q13.

Genes annotated directly (1):
- Mark2 (microtubule affinity regulating kinase 2): ISO from OMIM; ISO from ClinVar PMID:25741868

Identifier: DOID:0081468
Synonyms: INTELLECTUAL DEVELOPMENTAL DISORDER, AUTOSOMAL DOMINANT 76; obsolete autosomal dominant intellectual developmental disorder 76
Parent terms: is a autosomal dominant intellectual developmental disorder
